Relations of Homo sapiens ANGPT1 in MSigDB transcription factor motif sets, through Pathway Commons

ANGPT1 has its expression controlled by AR; ATF1; ATP12A; CDC5L; CDX2; CEBPA; CEBPB; ESRRA; ETS2; FOXJ2; FOXO4; GATA1; GATA2; GATA3; GFI1; GTF2A1; GTF2A2; HNF4A; JUN; LEF1; LHX3; LMO2; MAFG; MYOD1; MYOG.
ANGPT1 has its expression controlled by NF1; NFE2; NFE2L1; NKX2-1; PAX4; PBX1; PDX1; POU3F2; REPIN1; RORA; SOX5; SP1; SPI1; SRY; STAT5A; TCF3; TEAD1.